GO term: tartrate dehydrogenase activity
Species: Escherichia coli K-12
Database: Gene Ontology annotations
Description: Catalysis of the reaction: tartrate + NAD+ = oxaloglycolate + NADH + H+.
Identifier: GO:0009027
Parent terms: is a oxidoreductase activity, acting on the CH-OH group of donors, NAD or NADP as acceptor
Aspect: molecular function
Evidence codes: IDA direct assay

Genes annotated directly (1):
- dmlA (D-malate/3-isopropylmalate dehydrogenase (decarboxylating)): enables, IDA PMID:25160617

Shown not to apply (1):
- dmlA : enables, IDA PMID:20233924
